abnormal primary somatosensory cortex morphology
Mus musculus, Mouse Genome Informatics, Mammalian Phenotype annotations of single-gene genotypes

any structural anomaly of the area of the postcentral gyrus and central sulcus that is involved in somatic sensation

Identifier: MP:0000860
Synonyms: abnormal primary somatic sensory cortex morphology
Parent terms: is a abnormal somatosensory cortex morphology
Child terms with annotated genes: abnormal barrel cortex morphology (15)

Genes whose perturbation gives this phenotype (2):
- Ube3b (ubiquitin protein ligase E3B): Ube3b<tm1a(EUCOMM)Hmgu>/Ube3b<tm1a(EUCOMM)Hmgu> PMID:30808755
- Epha4 (Eph receptor A4): Epha4<tm1Byd>/Epha4<tm1Byd> PMID:17035292; Epha4<tm2Kln>/Epha4<tm2Kln> PMID:17035292; Epha4<tm5Kln>/Epha4<tm5Kln> PMID:17035292; 4 more

Further genes annotated to more specific terms (14):
Gap43, Aspm, Rims1, Pantr2, Ntrk2, Plxna4, Dlg3, Bhlhe22, Bdnf, Adcy1, Nr2f1, Slc6a4, Grin2b, Lef1
